GO term: cysteinyl-tRNA aminoacylation
Species: Bos taurus
Database: Gene Ontology annotations
Description: The process of coupling L-cysteine to cysteinyl-tRNA, catalyzed by cysteinyl-tRNA synthetase. A cysteinyl-tRNA synthetase is a class-I synthetase. The activated amino acid is transferred to the 2'-OH group of a cysteine-accepting tRNA. The 2'-O-aminoacyl-tRNA will ultimately migrate to the 3' position via transesterification.
Identifier: GO:0006423
Parent terms: is a tRNA aminoacylation for protein translation
Aspect: biological process
Evidence codes: IBA biological aspect of ancestor; IEA electronic annotation; ISS sequence or structural similarity

Genes annotated directly (2):
- CARS1 (cysteinyl-tRNA synthetase 1): involved in, IEA
- CARS2 (cysteinyl-tRNA synthetase 2, mitochondrial): involved in, IEA; ISS; IBA
